Organism: Gallus gallus
Source: Gene Ontology annotations
Aspect: molecular function
Evidence codes: IEA electronic annotation

Genes annotated directly (2):
- ACTN2 (actinin alpha 2): enables, IEA
- TCAP (titin-cap): enables, IEA

GO term: titin Z domain binding
Binding to a titin Z protein domain, which recognizes and binds to the C-terminal calmodulin-like domain of alpha-actinin-2 (Act-EF34), adopts a helical structure, and binds in a groove formed by the two planes between the helix pairs of Act-EF34.
Identifier: GO:0070080
Synonyms: Z repeat domain binding
Parent terms: is a protein domain specific binding
